# auroneurodental syndrome

Organism: Homo sapiens
Source: Rat Genome Database disease ontology annotations
Evidence codes: IAGP association of genotype and phenotype

A syndrome characterized by progressive high-frequency sensorineural hearing loss, mild proximal and axial muscle weakness, and dental anomalies that has material basis in homozygous mutation in the NAA80 gene on chromosome 3p21.

Genes annotated directly (1):
- NAA80 (N-alpha-acetyltransferase 80, NatH catalytic subunit): IAGP from OMIM

Identifier: DOID:0070846
Synonyms: ANDS
Parent terms: is a autosomal recessive disease; is a syndrome; is a Muscle Weakness; is a High-Frequency Hearing Loss; is a Tooth Abnormalities
